HP_DECREASED_SPECIFIC_ANTIBODY_RESPONSE_TO_VACCINATION
Homo sapiens, MSigDB 2026.2.Hs, Human Phenotype Ontology

Decreased specific antibody response to vaccination. A reduced ability to synthesize postvaccination antibodies against toxoids and polysaccharides in vaccines, as measured by antibody titer determination following vaccination. [PMID:26018535]

Exact source: HP:0032140

Members (47):
- TNFRSF13B (TNF receptor superfamily member 13B)
- CR2 (complement C3d receptor 2)
- SHARPIN (SHANK associated RH domain interactor)
- RAC2 (Rac family small GTPase 2)
- ZAP70 (zeta chain of T cell receptor associated protein kinase 70)
- HYOU1 (hypoxia up-regulated 1)
- BTK (Bruton tyrosine kinase)
- SEC61A1 (SEC61 translocon subunit alpha 1)
- CD70 (CD70 molecule)
- PIK3CD (phosphatidylinositol-4,5-bisphosphate 3-kinase catalytic subunit delta)
- RAG1 (recombination activating 1)
- CASP8 (caspase 8)
- CORO1A (coronin 1A)
- IL27RA (interleukin 27 receptor subunit alpha)
- TCF3 (transcription factor 3)
- MALT1 (MALT1 paracaspase)
- REL (REL proto-oncogene, NF-kB subunit)
- TOP2B (DNA topoisomerase II beta)
- CARD11 (caspase recruitment domain family member 11)
- AICDA (activation induced cytidine deaminase)
- CD81 (CD81 molecule)
- CTPS1 (CTP synthase 1)
- CD19 (CD19 molecule)
- DCLRE1C (DNA cross-link repair 1C)
- SASH3 (SAM and SH3 domain containing 3)
- IRF2BP2 (interferon regulatory factor 2 binding protein 2)
- TNFRSF9 (TNF receptor superfamily member 9)
- KNSTRN (kinetochore localized astrin (SPAG5) binding protein)
- ITPR3 (inositol 1,4,5-trisphosphate receptor type 3)
- ALG12 (ALG12 alpha-1,6-mannosyltransferase)
- TRAF3 (TNF receptor associated factor 3)
- CBLB (Cbl proto-oncogene B)
- PTCRA (pre T cell antigen receptor alpha)
- ARHGEF1 (Rho guanine nucleotide exchange factor 1)
- POLD1 (DNA polymerase delta 1, catalytic subunit)
- RNF31 (ring finger protein 31)
- ICOS (inducible T cell costimulator)
- RIPK1 (receptor interacting serine/threonine kinase 1)
- CD247 (CD247 molecule)
- LRBA (LPS responsive beige-like anchor protein)
- IKBKG (inhibitor of nuclear factor kappa B kinase regulatory subunit gamma)
- CARMIL2 (capping protein regulator and myosin 1 linker 2)
- B2M (beta-2-microglobulin)
- RAG2 (recombination activating 2)
- IRAK4 (interleukin 1 receptor associated kinase 4)
- IKZF2 (IKAROS family zinc finger 2)
- TNFRSF13C (TNF receptor superfamily member 13C)
